Transcription factor: GCM1 (GCM transcription factor 1)
Species: Homo sapiens
Database: ChEA3 tissue library, lymphatic
Content: genes co-expressed with the factor in samples of this tissue

Co-expressed genes (300):
RP11-293B7.1, FAM161A, AP006285.1, AP006285.2, H3P16, SLED1, TLCD3B, SCN11A, RAC1P2, LPAR4, IPO7P1, KBTBD12, AC009967.3, RP4-673D20.3, TREH, MAK, PDZD7, AC111200.2, FAAP24, H4C15, CHRNB4, NIM1K, MAST1, ZNF70, ISLR2,
CCDC40, BSN, ZNF347, SHC3, SYT12, CEP126, RPL3L, CCNB3P1, FAM227A, KIF19, CFAP74, LGI1, MYT1L, CCNL1, SPATA33, RIMS2, NANOGP1, KLF2P4, KCNH6, ZBTB8B, HINT3, TRIM45, SEPTIN14, C6orf163, LINC03042,
RP11-617J18.1, GOSR1, AC005822.1, GTF2IP11, DPYSL5, ZNF169, MAEL, TMEM17, RP11-360O19.5, ZNF850, KCNC4, DPPA4, SEH1L, CHST9, THAP12P1, CABP7, MYO15A, SLC47A2, MTHFD2P1, CTD-3105H18.14, RP1-296G17.3, TMEM215, SPHAR, RP11-389C8.1, ASIC4,
PBOV1, POLR3DP1, SLC15A1, SPATA31A7, POMZP3, RPL7P11, ZNF766, MSI1, AC104131.1, HSPB9, SNHG32, NUFIP1P1, SINHCAFP2, SLITRK1, XPOTP1, ZNF90P3, KCNMB3P1, RP11-301G23.1, VTI1BP4, RP11-65E22.2, CYCSP48, RP3-481A17.1, TTL, RPS3AP34, ADAM24P,
HMGB1P46, RP11-568G20.2, RP1-136J15.5, RPL18AP15, VN1R69P, YPEL5P3, RP11-272P10.3, ZNF859P, ELAVL3, RP11-447H19.2, CUL4AP1, FAM166AP2, AKIRIN1P1, C2orf69P3, RP11-560B16.5, AP000361.2, UBE2V1P11, SAGE2P, NACA2, RP11-321E2.9, AC092568.1, RP11-321E2.7, LUZP4, SOD2P1, RP11-551G24.3,
OR4C13, UNCX, AC136352.2, MTND1P35, CRIPTOP2, AL356806.3, AC005477.1, CTC-575C13.4, RP11-321E2.8, MTND5P8, REXO1L6P, KCTD9P3, CELF4, GRXCR1, DYNLL1P1, ZNF479, RP5-837M10.1, AL357140.1, AK4P6, SALL3, RP11-713C19.2, OR4D9, ATOH1, AC004022.8, NEUROD4,
PAICSP4, CNPY1, RP4-614C10.1, MTCO1P21, OSBPL9P2, RP11-311D14.1, RP11-234A1.1, OR7C1, SGO1P1, CEACAMP11, PSAPL1, SOX1, SHISAL2B, RPS2P48, CIMIP5, RP11-249L21.4, GAPDHP24, CBLL2, RP11-552O4.2, C18orf63, RP1-203P18.1, SHC1P1, PTTG3P, RP11-25J3.2, KCNJ18,
SLC31A1P1, POU4F2, CLK2P1, USH2A, RP4-792G4.3, POU1F1, CCER2, RAC1P4, RP1-179P9.3, FAM90A17, HMGB1P11, EZH2P1, SNRPD2P1, BARHL1, BCRP7, SPATA46, GRK7, CICP9, RAX, RP13-638C3.6, AC016734.2, TFAP2B, DNAJB3P, ACTL6B, SEZ6L,
KRT18P20, PCDH8, DUX4L32, HNRNPH1P3, SPATA2P1, RP6-159A1.2, RP11-666O2.4, SPMAP2, CDK5R2, ELOA3BP, SKA2P1, RP1-99E18.2, MTCO3P43, RPS3AP39, CELF3, ZNF536, KCND2, AC009948.7, CSMD2, IRX2, TCP10L3, VWC2, YWHAEP5, ESRRG, MTND3P22,
RP11-656G20.1, DPP10, RBFOX1, CTC-441N14.4, CFAP54, CAVIN4, RP11-697H10.1, HEPACAM2, RP11-211A18.2, BRAFP1, RP11-20I20.1, ZMAT4, PRDX1P1, PCNPP5, HNRNPCP6, SSX9P, RP11-404F10.6, SLC9A7P1, LRTM2, USH1G, SYT14, RP1-4G17.5, CHCHD2P6, TPI1P1, BEST2,
AHCYP4, TTLL8, RP13-492C18.2, CEACAMP10, PANX3, RPH3A, FDPSP2, MC2R, RP11-749H20.3, FEM1A, PKIB, EIF4BP2, SLC13A1, RP11-240E2.2, PHB1P5, HTRA4, ISL1, ASB11, TMEM25, UNC79, DPY19L2P1, RP11-160C18.2, RP11-101E3.5, RP11-475E11.9, YWHAZP4,
ZIM2, CD164L2, RP11-79L9.2, YWHAZP2, NPM1P35, RFTN2, PSG6, TUBB8, KLHL10, NKAIN2, INSM1, SYT8, ATP2B3, CTD-2331H12.8, RP11-369K16.1, LMOD2, PCDHB12, YBX1P1, PCDHB18P, ZNF676, TAC3, CEP170P1, ADAM11, BCO1, LDHAL6FP
